# FBRS

Organism: Homo sapiens
Source: miEAA, miRTarBase mature

microRNAs (99):
hsa-miR-1199-5p, hsa-miR-1237-5p, hsa-miR-1269b, hsa-miR-1275, hsa-miR-1289, hsa-miR-1343-3p, hsa-miR-1470, hsa-miR-185-3p, hsa-miR-18a-3p, hsa-miR-1913, hsa-miR-29a-3p, hsa-miR-29b-3p, hsa-miR-29c-3p, hsa-miR-3065-3p, hsa-miR-3147, hsa-miR-3157-5p, hsa-miR-3179, hsa-miR-3198, hsa-miR-3199, hsa-miR-324-3p, hsa-miR-342-5p, hsa-miR-3614-5p, hsa-miR-3914, hsa-miR-3978, hsa-miR-4425,
hsa-miR-4433a-3p, hsa-miR-4476, hsa-miR-4480, hsa-miR-4488, hsa-miR-4508, hsa-miR-4525, hsa-miR-4649-3p, hsa-miR-4651, hsa-miR-4652-5p, hsa-miR-4655-5p, hsa-miR-4664-5p, hsa-miR-4665-5p, hsa-miR-4667-3p, hsa-miR-4675, hsa-miR-4681, hsa-miR-4691-3p, hsa-miR-4697-5p, hsa-miR-4723-5p, hsa-miR-4727-5p, hsa-miR-4740-5p, hsa-miR-4741, hsa-miR-4781-3p, hsa-miR-484, hsa-miR-5001-3p, hsa-miR-5010-5p,
hsa-miR-5093, hsa-miR-5697, hsa-miR-5698, hsa-miR-608, hsa-miR-622, hsa-miR-625-5p, hsa-miR-637, hsa-miR-642a-5p, hsa-miR-665, hsa-miR-671-5p, hsa-miR-6734-3p, hsa-miR-6737-5p, hsa-miR-6738-3p, hsa-miR-6742-3p, hsa-miR-6747-5p, hsa-miR-6751-3p, hsa-miR-6751-5p, hsa-miR-6773-5p, hsa-miR-6783-3p, hsa-miR-6784-5p, hsa-miR-6803-5p, hsa-miR-6804-5p, hsa-miR-6807-5p, hsa-miR-6812-5p, hsa-miR-6819-5p,
hsa-miR-6838-3p, hsa-miR-6840-3p, hsa-miR-6846-5p, hsa-miR-6848-5p, hsa-miR-6852-5p, hsa-miR-6857-3p, hsa-miR-6864-5p, hsa-miR-6870-5p, hsa-miR-6876-5p, hsa-miR-6886-3p, hsa-miR-6890-5p, hsa-miR-7109-5p, hsa-miR-7111-5p, hsa-miR-7160-3p, hsa-miR-7162-3p, hsa-miR-7515, hsa-miR-766-3p, hsa-miR-8052, hsa-miR-8065, hsa-miR-877-3p, hsa-miR-887-3p, hsa-miR-890, hsa-miR-938, hsa-miR-939-3p
